Relations of Homo sapiens REN in curated interaction databases, through Pathway Commons

REN interacts with AGT (IntAct/DIP/BioGRID) [PMID 12045255, 20927107]; ATP6AP2 (BioGRID/HPRD) [PMID 12045255]; BMT2 (IntAct/BioGRID) [PMID 28514442, 33961781]; CCDC24 (IntAct/BioGRID) [PMID 27107012]; CTSB (HPRD) [PMID 1597471]; FAT1 (BioGRID) [PMID 33961781]; HSP90AB4P (BioGRID) [PMID 33961781]; KCTD15 (IntAct/BioGRID/HPRD) [PMID 16169070]; M6PR (HPRD) [PMID 2960682]; PCSK1 (HPRD) [PMID 1597471]; PCSK5 (HPRD) [PMID 8901832]; PHF23 (BioGRID) [PMID 33961781]; RENBP (HPRD) [PMID 11098137]; TMEM184B (IntAct/BioGRID) [PMID 28514442, 33961781]; TRMT44 (BioGRID) [PMID 33961781]; ZNF286A (BioGRID) [PMID 33961781].